BRSK1 (BR serine/threonine kinase 1)
Homo sapiens, KEA3, Cheng.KSIN library

Content: kinase-substrate interactions compiled by Cheng and colleagues

Substrates (5):
- WEE1 (WEE1 G2 checkpoint kinase)
- CDC25B (cell division cycle 25B)
- CDC25C (cell division cycle 25C)
- PRKAA1 (protein kinase AMP-activated catalytic subunit alpha 1)
- TUBG1 (tubulin gamma 1)
